Organism: Homo sapiens
Source: miEAA, miRTarBase mature

microRNAs (38):
hsa-miR-3681-3p hsa-miR-6867-5p hsa-miR-644a hsa-miR-4295 hsa-miR-3666 hsa-miR-92a-3p hsa-miR-552-3p hsa-miR-3650 hsa-miR-301b-3p hsa-miR-3934-5p hsa-miR-128-3p hsa-miR-19a-3p hsa-miR-548g-3p hsa-miR-130a-3p hsa-miR-6793-5p hsa-miR-548av-3p hsa-miR-19b-3p hsa-miR-216a-3p hsa-miR-122-5p hsa-miR-32-5p hsa-miR-454-3p hsa-miR-504-3p hsa-miR-367-3p hsa-miR-92b-3p hsa-miR-527
hsa-miR-363-3p hsa-miR-518a-5p hsa-miR-3911 hsa-miR-335-5p hsa-miR-6748-5p hsa-miR-146a-5p hsa-miR-147a hsa-miR-25-3p hsa-miR-4524b-3p hsa-miR-301a-3p hsa-miR-130b-3p hsa-miR-503-3p hsa-miR-6759-5p

microRNA set: IFITM1
